Set: Alzheimer's disease without neurofibrillary tangles
Species: Homo sapiens
Database: Enrichr library Rare Diseases GeneRIF Gene Lists
Set type: genes associated with a disease
Resource: https://www.ncbi.nlm.nih.gov/gene/about-generif

Genes (361):
A2M, ABCB1, ABL1, ACE, ADAM10, ADAM12, AEBP1, AGT, AIFM1, AKT1, ALOX5, ALPL, AMPH, APBA1, APBA3, APBB1, APCS, APLP2, APOD, APOE, APP, APPBP2, ATP5F1A, ATXN7, BACE1,
BACE2, BCHE, BCL2, BCL6, BDNF, BECN1, BIN1, BRCA1, C5AR1, C5AR2, CALB1, CALB2, CALHM1, CAMK1, CAMK2A, CAPN1, CAPN2, CASP3, CASP6, CCN2, CCR1, CD200, CD44, CD68, CDK1,
CDK18, CDK5, CDK5R1, CDKN1B, CFLAR, CH25H, CHRM1, CHRNA7, CHRNB2, CISH, CLU, CNR1, COG2, COL18A1, CREB1, CRP, CRYAB, CSNK1D, CSNK1E, CSTB, CTNNA3, CTSB, CTSD, CX3CL1, CYP46A1,
DAPK1, DBN1, DBNDD2, DDT, DERL1, DISC1, DKK1, DLG4, DPP10, DPYSL2, DVL1, DYRK1A, E2F1, EEF2, EEF2K, EFHD2, EIF2AK2, EIF4EBP1, ENO1, ESR1, FBXL2, FGF1, FKBP1A, FKBP4, FLOT1,
FYN, GAB2, GABBR1, GABRG1, GABRG2, GABRG3, GALP, GAPDH, GBA1, GH1, GLO1, GMFB, GOLM1, GPHN, GRIA1, GRIA2, GRIA3, GRK2, GRK5, GRN, GSK3A, GSK3B, GSTM3, HAMP, HDAC6,
HECTD2, HLA-B, HMGCR, HMOX1, HNRNPA2B1, HSP90AA1, HSPA1A, HSPA5, HSPA8, HSPB2, HTRA2, HTT, ICAM1, IDO1, IFNG, IGF1, IGFBP3, IL10, IL12A, IL1A, IL1B, IL1R1, IL1RN, IL2, IL33,
IL33R, IL4, IL4R, IL6, ITGAV, ITGB1, ITM2B, ITSN1, KAT5, KCNJ11, KEAP1, KLK6, KPNA2, LCN2, LEP, LEPR, LGMN, LOC643387, LOC646506, LPL, LRAT, LRP1, LRRK2, LRRTM3, MAP1LC3A,
MAP2, MAP2K1, MAP2K2, MAPK1, MAPK10, MAPK13, MAPK14, MAPK3, MAPK8, MAPK8IP1, MAPT, MARK4, MCL1, MIF, MIR106B, MIR128-1, MIR128-2, MIR138-1, MIR138-2, MIR146A, MIR195, MIR512-1, MIR922, MME, MMP14,
MMP2, MMP9, MRE11, MSI1, MSRB3, MTOR, NAAA, NCSTN, NGF, NGFR, NLRP3, NMNAT2, NOS3, NOX1, NPC1, NR4A2, NRDC, NTRK1, NTRK2, ODC1, OGG1, OPRD1, OPTN, P2RY2, PCBP2,
PCBP3, PCDH11X, PCK1, PCSK1N, PDIA2, PDIA5, PICALM, PIK3CA, PIN1, PINK1, PLA2G6, PLAAT4, PPP1R10, PPP2CA, PPP3CA, PRKAB1, PRKACA, PRKCZ, PRKN, PRKRA, PRNP, PSEN1, PSEN2, PSENEN, PTGS2,
PTPA, PZP, PZP2P, QKI, RAB6A, RAC1, RAF1, RARA, RCAN1, RELN, RGS2, RGSL1, RHOA, RNF146, ROCK1, RPH3A, RPS6, RPS6KB1, RPS6KB2, RTN3, RTN4R, S100B, SELENOS, SEPTIN2, SEPTIN8,
SET, SFN, SH3PXD2A, SIGMAR1, SLC1A1, SLC1A2, SLC1A3, SLC2A1, SLC30A1, SLC30A3, SLC30A4, SLC30A5, SLC30A6, SLC30A7, SLC40A1, SLC8A3, SMAD3, SNCA, SNCB, SNRNP70, SOCS2, SOCS3, SOCS4, SOCS7, SORCS1,
SORL1, SP1, SP4, SQSTM1, SREBF2, SRPK2, SRSF4, SST, STH, STMN1, STOX1, STUB1, STX8, STXBP1, SYK, SYNPO, SYP, TAOK1, TAOK2, TARDBP, TBP, TDO2, TF, TFAM, TGFB1,
TGFB1I1, TGFBR2, TGM1, TGM2, TMEM106B, TMEM230, TNF, TNK1, TOM1, TP73, TPI1, TPPP, TRAF2, TREM1, TREM2, TSC1, TSC2, TTBK1, TTR, TUBA4A, UBB, UBC, UBQLN1, UBQLN2, UCHL1,
UQCRC1, USF1, VEGFA, VSNL1, WASF1, WT1, WWOX, XRCC1, YWHAQ, YWHAZ, ZNF224
